Set: Helix-turn-helix motif
Species: Homo sapiens
Database: Harmonizome dataset InterPro Predicted Protein Domain Annotations
Link: https://www.ebi.ac.uk/interpro/entry/IPR000047
Set type: protein domain
Association: protein-protein domain associations by sequence similarity to domain signatures
Measurement: association by computational motif search

Genes (33):
- PROP1 (PROP paired-like homeobox 1)
- BARX2 (BARX homeobox 2)
- HOXC8 (homeobox C8)
- DUXA (double homeobox A)
- DLX2 (distal-less homeobox 2)
- DUX4 (double homeobox 4)
- NKX6-3 (NK6 homeobox 3)
- CDX1 (caudal type homeobox 1)
- DBX2 (developing brain homeobox 2)
- NKX6-1 (NK6 homeobox 1)
- DLX1 (distal-less homeobox 1)
- DLX3 (distal-less homeobox 3)
- DUX5 (double homeobox 5)
- DUX1 (double homeobox 1)
- EMX2 (empty spiracles homeobox 2)
- VAX1 (ventral anterior homeobox 1)
- NKX6-2 (NK6 homeobox 2)
- LBX1 (ladybird homeobox 1)
- CDX2 (caudal type homeobox 2)
- CDX4 (caudal type homeobox 4)
- VAX2 (ventral anterior homeobox 2)
- DLX6 (distal-less homeobox 6)
- DBX1 (developing brain homeobox 1)
- HOXB8 (homeobox B8)
- RHOXF1 (Rhox homeobox family member 1)
- DLX4 (distal-less homeobox 4)
- SHOX2 (SHOX homeobox 2)
- HLX (H2.0 like homeobox)
- SHOX (SHOX homeobox)
- OTP (orthopedia homeobox)
- DLX5 (distal-less homeobox 5)
- BARX1 (BARX homeobox 1)
- DUX3 (double homeobox 3)
